Organism: Mus musculus
Source: miEAA, GO Annotations indirect mature

microRNAs (18):
- mmu-miR-669f-5p
- mmu-miR-3063-3p
- mmu-miR-340-5p
- mmu-miR-669p-5p
- mmu-miR-34b-5p
- mmu-miR-124-3p
- mmu-miR-3065-5p
- mmu-miR-134-5p
- mmu-miR-466k
- mmu-miR-669l-5p
- mmu-miR-466l-5p
- mmu-miR-297a-5p
- mmu-miR-466i-5p
- mmu-miR-30e-5p
- mmu-miR-466d-5p
- mmu-miR-24-3p
- mmu-miR-301b-3p
- mmu-miR-669a-5p

microRNA set: Roundabout binding (GO:0048495)
